WAY-321908
Homo sapiens, Probes & Drugs

Targets (10):
- ALDH1A1 (aldehyde dehydrogenase 1 family member A1): biochemical pActivity 4.55
- CASP1 (caspase 1): biochemical pActivity 4.6
- FBXO3 (F-box protein 3): biochemical pActivity 4.8
- FFP: biochemical pActivity 4.8
- HPGD (15-hydroxyprostaglandin dehydrogenase): biochemical pActivity 4.6
- HSD17B10 (hydroxysteroid 17-beta dehydrogenase 10): biochemical pActivity 4.6
- KDM4E (lysine demethylase 4E): biochemical pActivity 4.85
- MAPT (microtubule associated protein tau): biochemical pActivity 4.7
- MPI (mannose phosphate isomerase): biochemical pActivity 4.33
- RAD51 (RAD51 recombinase): biochemical pActivity 5.33
